positive regulation of synaptonemal complex assembly
Caenorhabditis elegans, Gene Ontology annotations

Any process that activates or increases the frequency, rate or extent of synaptonemal complex assembly.

Identifier: GO:1905088
Synonyms: positive regulation of synaptonemal complex formation; up regulation of synaptonemal complex assembly; up regulation of synaptonemal complex formation; up-regulation of synaptonemal complex assembly; up-regulation of synaptonemal complex formation; upregulation of synaptonemal complex assembly
Parent terms: is a positive regulation of cellular component biogenesis; is a positive regulation of cell cycle process; is a regulation of synaptonemal complex assembly; is a positive regulation of reproductive process; is a positive regulation of chromosome organization
Regulates: positively regulates synaptonemal complex assembly
Aspect: biological process
Evidence codes: IMP mutant phenotype

Genes annotated directly (1):
- scc-2 (Nipped-B-like protein scc-2): involved in, IMP PMID:21856158
